Organism: Sus scrofa
Source: Gene Ontology annotations
Aspect: biological process
Evidence codes: IBA biological aspect of ancestor; IEA electronic annotation

Genes annotated directly: involved in, IBA (13):
- A0A286ZQJ2
- A0A4X1TZ73
- A0A8W4FDZ8
- A0A8W4FGL8
- COX3 (cytochrome c oxidase subunit III)
- COX6A1 (cytochrome c oxidase subunit 6A1)
- COX6A2 (cytochrome c oxidase subunit 6A2)
- CYCS (cytochrome c, somatic)
- F1RHI4
- I3LCB9
- LOC100519295 (cytochrome c pseudogene)
- LOC100522842 (cytochrome c)
- LOC100621347 (cytochrome c pseudogene)

Genes annotated directly: involved in, IEA; IBA (7):
- A0A287AX33
- COX4I1 (cytochrome c oxidase subunit 4I1)
- COX4I2 (cytochrome c oxidase subunit 4I2)
- COX5A (cytochrome c oxidase subunit 5A)
- COX5B (cytochrome c oxidase subunit 5B)
- COX7C (cytochrome c oxidase subunit 7C)
- I3L7G3

Genes annotated directly: involved in, IEA (11):
A0A5G2RCF3 COX8B COX8A COX7B2 A0A8W4F9M6 COX7B A0A8W4FJH2 COX8C COX6C COX7A1 COX7A2L

GO term: mitochondrial electron transport, cytochrome c to oxygen
The transfer of electrons from cytochrome c to oxygen that occurs during oxidative phosphorylation, mediated by the multisubunit enzyme known as complex IV.
Identifier: GO:0006123
Parent terms: is a aerobic electron transport chain; part of mitochondrial ATP synthesis coupled electron transport
